Organism: Caenorhabditis elegans
Source: Gene Ontology annotations
Aspect: biological process
Evidence codes: IBA biological aspect of ancestor; IGI genetic interaction; IMP mutant phenotype

Genes annotated directly (7):
- unc-40 (Netrin receptor unc-40): involved in, IGI with clec-38 PMID:18434533; IMP PMID:18434533
- unc-6 (Netrin unc-6): involved in, IGI with clec-38 PMID:18434533; IMP PMID:18434533
- slt-1 (Slit homolog 1 protein): involved in, IMP PMID:18434533
- sax-3 (Protein sax-3): involved in, IMP PMID:18434533
- plx-2 (Plexin-2): involved in, IBA
- unc-33 (Amidohydrolase-related domain-containing protein;Protein unc-33): involved in, IMP PMID:16236031
- clec-38 (C-type lectin domain-containing protein 38): involved in, IGI with unc-40 PMID:18434533; IGI with unc-6 PMID:18434533

GO term: sensory neuron axon guidance
The process in which the migration of an axon growth cone of a sensory neuron is directed to a specific target site in response to a combination of attractive and repulsive cues. A sensory neuron is an afferent neuron conveying sensory impulses.
Identifier: GO:0097374
Parent terms: is a axon guidance
